Organism: Rattus norvegicus
Source: Gene Ontology annotations
Aspect: biological process
Evidence codes: IBA biological aspect of ancestor; IEA electronic annotation; ISO sequence orthology

Genes annotated directly (6):
- Stk25 (serine/threonine kinase 25): acts upstream of or within, ISO | involved in, IEA; ISO
- Arcn1 (archain 1 coat protein complex I subunit delta): involved in, IBA
- Stk11 (serine/threonine kinase 11): acts upstream of or within, ISO
- Hook3 (hook microtubule-tethering protein 3): involved in, IEA; ISO
- Dab1 (DAB adaptor protein 1): acts upstream of or within, ISO
- Golga2 (golgin A2): acts upstream of or within, ISO

Further genes annotated to more specific terms (9):
Arhgap21, Cdc42, Copg1, Nherf1, Pdcd10, Ripor1, Tbccd1, Uvrag, Ywhaz

GO term: Golgi localization
Any process in which the Golgi is transported to, and/or maintained in, a specific location within the cell.
Identifier: GO:0051645
Synonyms: establishment and maintenance of Golgi localization; Golgi apparatus localization; Golgi body localization; Golgi localisation
Parent terms: is a organelle localization
Child terms with annotated genes: establishment of Golgi localization (8); maintenance of Golgi location (3)
